# Widely patent fontanelles and sutures

Organism: Homo sapiens
Source: DisGeNET, all sources
Class: Finding

Score 0.1 to 0.3 (17):
- AGT (angiotensinogen)
- AGTR1 (angiotensin II receptor type 1)
- ALPL (alkaline phosphatase, biomineralization associated)
- CYP27B1 (cytochrome P450 family 27 subfamily B member 1)
- ACE (angiotensin I converting enzyme)
- LMNA (lamin A/C)
- MSX2 (msh homeobox 2)
- PEX1 (peroxisomal biogenesis factor 1)
- REN (renin)
- VDR (vitamin D receptor)
- RBM10 (RNA binding motif protein 10)
- MED12 (mediator complex subunit 12)
- ZMPSTE24 (zinc metallopeptidase STE24)
- POLR3A (RNA polymerase III subunit A)
- SETBP1 (SET binding protein 1)
- CYP2R1 (cytochrome P450 family 2 subfamily R member 1)
- SLC34A3 (solute carrier family 34 member 3)

UMLS: C1849300
